# Golgi to endosome transport

Organism: Candida albicans SC5314
Source: Gene Ontology annotations
Aspect: biological process
Evidence codes: IBA biological aspect of ancestor; IEA electronic annotation

The directed movement of substances from the Golgi to early sorting endosomes. Clathrin vesicles transport substances from the trans-Golgi to endosomes.

Genes annotated directly (3):
- PEP1 (type I sorting receptor): acts upstream of or within, IEA | involved in, IBA
- DOP1: acts upstream of or within, IEA
- APM1 (Apm1p): acts upstream of or within, IEA

Genes annotated directly: involved in, IBA (4):
CHC1, ENT3, GGA2, SYS1

Identifier: GO:0006895
Synonyms: Golgi to endosome vesicle-mediated transport; TGN to endosome transport; trans-Golgi to endosome transport
Parent terms: is a post-Golgi vesicle-mediated transport; is a cytosolic transport
